lung carcinoma
Mus musculus, Rat Genome Database disease ontology annotations

A lung cancer that has material basis in abnormally proliferating cells derives from epithelial cells and is located in the lungs and has symptom cough and has symptom chest discomfort or pain and has symptom weight loss and has symptom hemoptysis.

Identifier: DOID:3905
Synonyms: carcinoma of lung
Parent terms: is a lung cancer; is a carcinoma
Child terms with annotated genes: lung sarcomatoid carcinoma (5); lung pleomorphic carcinoma (2); lung non-small cell carcinoma (2260); lung small cell carcinoma (89); asbestos-related lung carcinoma (3)
Further genes annotated only to more specific terms: 2265
Evidence codes: IDA direct assay; IEP expression pattern; IMP mutant phenotype; ISO sequence orthology

Genes annotated directly (32):
- Ace (angiotensin I converting enzyme): ISO PMID:183595
- Apoe (apolipoprotein E): ISO PMID:24175756
- Arhgap44 (Rho GTPase activating protein 44): ISO PMID:28527113
- Braf (B-Raf proto-oncogene, serine/threonine kinase): ISO from ClinVar PMID:11313766
- Chrna3 (cholinergic receptor, nicotinic, alpha polypeptide 3): susceptibility, ISO PMID:24337855
- Crkl (Crk like proto-oncogene, adaptor protein): ISO PMID:16391854
- Ctnna1 (catenin alpha 1): ISO PMID:15195114
- Ctnnb1 (catenin beta 1): disease progression, ISO PMID:17639448
- Cyp24a1 (cytochrome P450, family 24, subfamily a, polypeptide 1): susceptibility, ISO PMID:22797725
- Dnmt1 (DNA methyltransferase 1): disease progression, ISO PMID:21163286
- Dnmt3a (DNA methyltransferase 3A): disease progression, ISO PMID:21163286
- Egfr (epidermal growth factor receptor): ISO from ClinVar PMID:25741868
- Ercc1 (excision repair cross-complementing rodent repair deficiency, complementation group 1): ISO PMID:21530494
- Ercc6 (excision repair cross-complementing rodent repair deficiency, complementation group 6): ISO from ClinVar PMID:18414213
- Foxa1 (forkhead box A1): ameliorates, ISO PMID:31221478
- Gc (vitamin D binding protein): treatment, IDA PMID:23780979
- Gpx3 (glutathione peroxidase 3): IEP PMID:33693448
- Jak2 (Janus kinase 2): treatment, ISO PMID:26397387
- Kdr (kinase insert domain protein receptor): treatment, IMP PMID:16763608; IMP PMID:20118536
- Kras (Kras proto-oncogene, GTPase): ISO from ClinVar PMID:16474404
- Map2k7 (mitogen-activated protein kinase kinase 7): exacerbates, ISO PMID:27028764
- Mdc1 (mediator of DNA damage checkpoint 1): ISO PMID:17546051
- Met (met proto-oncogene, receptor tyrosine kinase): ISO from ClinVar PMID:26637977
- Mir21a (microRNA 21a): IEP PMID:20956945
- Mir222 (microRNA 222): treatment, IEP PMID:27566197
- Mlh1 (mutL homolog 1): ISO PMID:21530494
- Muc4 (mucin 4): ISO PMID:11596032
- Pfas (phosphoribosylformylglycinamidine synthase (FGAR amidotransferase)): IEP PMID:6722784
- Pik3ca (phosphatidylinositol-4,5-bisphosphate 3-kinase catalytic subunit alpha): ISO from ClinVar PMID:17376864
- Sox9 (SRY (sex determining region Y)-box 9): exacerbates, ISO PMID:31221478
- Strap (serine/threonine kinase receptor associated protein): ISO PMID:16778189
- Xpo1 (exportin 1): ameliorates, IMP PMID:25629636
